Organism: Homo sapiens
Source: Harmonizome dataset Reactome Pathways
Set type: pathway
Association: protein-pathway associations from curated pathways
Measurement: association by literature curation

Genes (25):
- SHC1 (SHC adaptor protein 1)
- GRB2 (growth factor receptor bound protein 2)
- INS (insulin)
- SHC2 (SHC adaptor protein 2)
- IL6 (interleukin 6)
- KRAS (KRas proto-oncogene, GTPase)
- IL6ST (interleukin 6 cytokine family signal transducer)
- MAP2K1 (mitogen-activated protein kinase kinase 1)
- GRB10 (growth factor receptor bound protein 10)
- TYK2 (tyrosine kinase 2)
- IL6R (interleukin 6 receptor)
- HRAS (HRas proto-oncogene, GTPase)
- MAPK3 (mitogen-activated protein kinase 3)
- JAK2 (Janus kinase 2)
- JAK1 (Janus kinase 1)
- PTPN11 (protein tyrosine phosphatase non-receptor type 11)
- RAF1 (Raf-1 proto-oncogene, serine/threonine kinase)
- SOS1 (SOS Ras/Rac guanine nucleotide exchange factor 1)
- SHC3 (SHC adaptor protein 3)
- CDK1 (cyclin dependent kinase 1)
- NRAS (NRAS proto-oncogene, GTPase)
- MAPK1 (mitogen-activated protein kinase 1)
- YWHAB (tyrosine 3-monooxygenase/tryptophan 5-monooxygenase activation protein beta)
- INSR (insulin receptor)
- MAP2K2 (mitogen-activated protein kinase kinase 2)

Set: SHC-related events
